Organism: Arabidopsis thaliana
Source: Gene Ontology annotations
Aspect: biological process
Evidence codes: IMP mutant phenotype

Genes annotated directly (1):
- AT2G19540 (Transducin family protein / WD-40 repeat family protein): involved in, IMP PMID:25358503

GO term: negative regulation of cellular response to heat
Any process that stops, prevents or reduces the frequency, rate or extent of cellular response to heat.
Identifier: GO:1900035
Synonyms: down regulation of cellular response to heat stress; down-regulation of cellular response to heat stress; downregulation of cellular response to heat stress; inhibition of cellular response to heat stress; negative regulation of cellular response to heat stress
Parent terms: is a negative regulation of cellular process; is a negative regulation of response to stimulus; is a regulation of cellular response to heat
Regulates: negatively regulates cellular response to heat
